# chromosome organization

Organism: Canis lupus familiaris
Source: Gene Ontology annotations
Aspect: biological process
Evidence codes: IBA biological aspect of ancestor; IEA electronic annotation; ISS sequence or structural similarity

A process that is carried out at the cellular level that results in the assembly, arrangement of constituent parts, or disassembly of chromosomes, structures composed of a very long molecule of DNA and associated proteins that carries hereditary information. This term covers covalent modifications at the molecular level as well as spatial relationships among the major components of a chromosome.

Genes annotated directly (4):
- A0A8I3P772: involved in, IBA; IEA
- BANF1 (barrier to autointegration nuclear assembly factor 1): involved in, IBA; IEA
- BANF2 (BANF family member 2): involved in, IBA; IEA
- MYC (MYC proto-oncogene, bHLH transcription factor): involved in, ISS

Genes annotated directly: involved in, IEA (23):
CDCA8 CENPT CIP2A GEM HASPIN INO80 NDC80 NPPC NPR2 PRM2 PTTG1 RAD50 SMC1A SMC1B SMC2 SMC3 SMC4 SMC5 SMCHD1 TERF1 TOPBP1 WAPL YY1

Further genes annotated to more specific terms (261):
CENPI, CHAMP1, CTC1, NUP98, XRCC3, ZNF207, NIPBL, WRAP73, H1-5, NSL1, SYCE2, MSH2, TERF2, STN1, A0A8I3PB01, WRAP53, LOC102154136, FBXW7, PHF13, ZW10, LOC612779, TERB2, TEX15, MTERF1, MSH5,
MAP10, LOC119868166, NCAPH2, SPAG5, NCAPD3, C14orf39, CHMP1A, SGO2, TOP2B, LATS1, RNF212B, RUVBL2, TOP3A, POT1, DLGAP5, SPDL1, SYCE1, DKC1, PRC1, CHMP4C, LOC100684931, FBXO47, CBX5, RNF212, ANKRD53,
ERN2, FANCD2, DNA2, SLX4, CCDC66, KIF11, MEIOC, OIP5, ZWINT, MRE11, RAD51C, XRCC5, ABRAXAS2, TERF2IP, MEIKIN, PPP2R1B, PIF1, PDS5B, PPP2R5D, KNTC1, KIF20B, MAU2, PRKDC, HORMAD2, XRCC6,
LOC100687713, CENPX, ATR, NASP, RECQL4, MZT1, SYCE3, TEX12, LOC119877459, ZNF524, KIF2C, TEX11, MAD1L1, RTEL1, BUB1B, LOC102156180, NCAPG2, PCNA, TPX2, CENPP, NUP107, SLX1A, TUBG1, NCAPH, MIS12,
SUN1, CCNB1, CDK2, KIF4A, BUB1, KIF20A, HMBOX1, A0A8I3PE27, A0A8I3NNQ0, NCAPD2, ERCC1, KASH5, ATM, DSCC1, ITGB3BP, TOP2A, A0A8I3NG29, KIFC1, PPP2R5C, RAD51D, MEI4, RAD21L1, DMC1, ESCO1, DCLRE1B,
KATNB1, IHO1, TUBG2, STAG2, CHMP4A, H1-4, ZNF365, CHMP2B, HJURP, CENPO, LOC100683373, TTN, HUS1, NHP2, XPA, TERT, SYCE1L, BAG6, REC8, STAG3, LRRC34, RIF1, KIF3B, AKAP8, LTO1,
SGO1, CCDC61, SP100, LOC119864915, SPICE1, RAD21, HHEX, PLK1, CHMP2A, POGZ, RAD52, ABL1, CENPE, CENPK, KLHL22, A0A8I3PMJ3, UPF1, KIF18A, HORMAD1, NBN, ACTR8, MSH3, PRICKLE1, NUP133, HMGB1,
RUVBL1, NFRKB, AAAS, HDAC8, A0A8I3MVX6, CHMP3, H1-0, RRS1, ACD, TEX14, CENPA, INO80D, CHMP7, TEP1, DCLRE1C, ERCC4, LOC487020, NUP160, SUGT1, TRIP13, RMI2, C1orf146, H1-3, SYCP1, ESCO2,
MUS81, A0A8I3S0P2, ABRAXAS1, MAP9, XRCC1, RACGAP1, WRN, CLASP2, RAN, MIS18A, INO80C, DSP, EHMT2, KIF23, DDX11, MEIOB, CENPW, RAB11A, A0A8I3NMS6, TCF7L2, CLASP1, ARHGEF10, NUP62, KIF18B, LDB1,
PSRC1, PCID2, TOP1, A0A8I3PNY9, VPS4A, MISP, NUDC, CENPH, BLM, CENPN, TERB1, CDCA5, KIF14, TOP3B, RAD51, STAG1, NUP155, NUF2, KIF22, PIBF1, HMGB2, SKA3, EML4, UHRF1, SPATA22,
CENPC, NCAPG, AXIN2, CHEK2, TFPT, PSMC3IP, SEH1L, NAA50, TINF2, PDS5A, ZNF827

Identifier: GO:0051276
Synonyms: chromosome organisation; DNA condensation
Parent terms: is a organelle organization
Child terms with annotated genes: nucleotide-excision repair, DNA damage recognition (1); sister chromatid segregation (110); transcription-dependent tethering of RNA polymerase II gene DNA at nuclear periphery (7); sister chromatid cohesion (36); chromosome condensation (25); telomere organization (64); maintenance of DNA repeat elements (5); kinetochore organization (26); chromosome organization involved in meiotic cell cycle (35); synaptonemal complex organization (16); DNA conformation change (12); broken chromosome clustering (2)
